autosomal dominant intellectual developmental disorder 36
Rattus norvegicus, Rat Genome Database disease ontology annotations

An autosomal dominant intellectual developmental disorder that has material basis in an autosomal dominant mutation of the PPP2R1A gene on chromosome 19q13.41.

Identifier: DOID:0070066
Synonyms: autosomal dominant mental retardation 36; autosomal dominant non-syndromic intellectual disability 36; HJS2; Houge-Janssens syndrome 2; MICROCEPHALY-CORPUS CALLOSUM HYPOPLASIA-INTELLECTUAL DISABILITY-FACIAL DYSMORPHISM SYNDROME; MRD36
Parent terms: is a autosomal dominant intellectual developmental disorder; is a Houge-Janssens Syndrome
Evidence codes: ISO sequence orthology

Genes annotated directly (1):
- Ppp2r1a (protein phosphatase 2 scaffold subunit A alpha): ISO from OMIM; ISO from ClinVar PMID:17576681
